Chronic myeloid leukemia
Homo sapiens, Enrichr library Rare Diseases GeneRIF Gene Lists

Set type: genes associated with a disease
Resource: https://www.ncbi.nlm.nih.gov/gene/about-generif

Genes (101):
MDM2 IKZF1 AURKA PTPN6 MAPK1 TGFB1 DNMT3A MYC SET IDH2 IDH1 MAPK8 FAS BMI1 BCL2 CYP3A5 HES1 BCL2L11 NOTCH1 ALOX5 PDGFRB CD274 CALR MIR21 CTNNB1
EZH2 IFNG MCL1 SIRT1 STAT5A CXCL12 CD34 CDK9 CBL NFKB1 SALL4 SRC AXL TET2 KIT NPM1 STAT3 GSK3B JAK2 KMT2A MMP9 RUNX1 MIR155 POU2F1 BCL2L1
MET GSTM1 HLA-DRB1 CIP2A BIRC5 CASP3 MSI2 IL6 FLT3 AKT1 GATA2 HMOX1 ASXL1 HLA-B BCR ABCB1 GSTP1 PTEN MTOR XIAP IL10 WT1 IL2RA CSF3R SRSF2
SETBP1 TNF BRAF CBY1 IRF8 TP53 SLC22A1 SLCO1B3 TERT STAT5B ETV6 SF3B1 H2AX TCL1A MYD88 SOCS3 CEBPA CDKN1B CD38 ABCG2 ABL1 MTHFR GSTT1 MECOM PDCD1
LYN
